Organism: Homo sapiens
Source: DIANA-TarBase v9

Targets supported by HITS-CLIP (120):
CREBBP, HECW1, ZNF223, HNRNPD, EDEM3, NCKAP1, CHD6, MEF2C, ZMYM2, AKAP11, LAMC3, DHTKD1, FLRT2, SPEN, MMP17, DNAJA1, USP42, MYT1L, BCL11B, BRWD3, MAP1B, FZD3, KCNK2, VCAN, KHNYN,
TRIM2, CLOCK, EPHB1, PCDHGC4, ST18, TMEM121B, SHC3, MCL1, USP1, DIP2B, NMNAT3, NLN, FAT4, APBB2, MED13, KIF21A, TENM4, KIAA0319L, HUWE1, LONRF1, CCT6A, NRP2, PRUNE1, SFXN5, SETX,
HNRNPA1L2, ITPRIPL1, LCOR, KIF3C, CANX, HSPD1, MDN1, CHD7, PRDM15, ARLN, TNPO2, GOLGA1, AKIRIN2, PRKAR1A, USP34, PDZD2, DSEL, PRKCE, APC2, BCL7A, BIRC6, SLC25A36, TMEFF1, MED12, DBNL,
ACVR2B, SEPTIN2, RHOA, TRPM3, SPIN1, FMN2, TNR, ANTXR2, CIC, NAV2, ENSG00000267022, MBOAT7, FRMD4A, GIGYF1, RASAL2, SENP5, DCC, SPTBN1, STARD3, SATB1, AHCY, NFAT5, KLF11, PKP4, FLT4,
CRKL, PUM1, TMOD2, TET3, FOXN3, MSANTD3-TMEFF1, SRCIN1, TAOK3, BICD1, PGRMC1, TRIM33, EP300, UBE2R2, TMEM59, PHLDA1, MAN1A2, LRRTM4, H3C8, MAPK6, MKLN1

Targets supported by qCLASH (1):
- MT-CO2 (mitochondrially encoded cytochrome c oxidase II)

microRNA: hsa-miR-3659
